# positive regulation of relaxation of cardiac muscle

Organism: Macaca mulatta
Source: Gene Ontology annotations
Aspect: biological process
Evidence codes: IEA electronic annotation

Any process that activates or increases the frequency, rate or extent of relaxation of cardiac muscle.

Genes annotated directly (1):
- A0A5F8APL3: involved in, IEA

Identifier: GO:1901899
Synonyms: up regulation of relaxation of cardiac muscle; up-regulation of relaxation of cardiac muscle; upregulation of relaxation of cardiac muscle
Parent terms: is a positive regulation of relaxation of muscle; is a regulation of relaxation of cardiac muscle
Regulates: positively regulates relaxation of cardiac muscle
